NONHSAG006073
Homo sapiens, miEAA, NPInter mature

microRNAs (2):
hsa-miR-1251-5p, hsa-miR-330-3p
